Organism: Homo sapiens
Source: miEAA, GO Annotations indirect mature (part 1 of 2)

microRNAs (2067):
hsa-miR-4443, hsa-miR-5697, hsa-miR-6753-5p, hsa-miR-6816-5p, hsa-miR-449a, hsa-miR-675-5p, hsa-miR-5683, hsa-miR-1914-5p, hsa-miR-454-3p, hsa-miR-378d, hsa-miR-103a-2-5p, hsa-miR-6822-5p, hsa-miR-204-3p, hsa-miR-6838-3p, hsa-miR-6776-3p, hsa-miR-504-5p, hsa-miR-135a-3p, hsa-miR-26b-5p, hsa-miR-362-3p, hsa-miR-4778-5p, hsa-miR-6735-3p, hsa-miR-518f-5p, hsa-miR-3973, hsa-miR-152-5p, hsa-miR-6874-3p,
hsa-miR-5006-3p, hsa-miR-591, hsa-miR-6808-5p, hsa-miR-513b-5p, hsa-miR-3614-5p, hsa-miR-3606-3p, hsa-miR-541-3p, hsa-miR-127-5p, hsa-miR-6752-3p, hsa-miR-7156-5p, hsa-miR-1238-5p, hsa-miR-221-5p, hsa-miR-130b-3p, hsa-miR-432-3p, hsa-miR-6867-5p, hsa-miR-6868-3p, hsa-miR-576-5p, hsa-miR-4500, hsa-miR-4457, hsa-miR-4251, hsa-miR-4724-5p, hsa-miR-7159-3p, hsa-miR-4782-5p, hsa-miR-25-3p, hsa-miR-5190,
hsa-miR-6833-3p, hsa-miR-378f, hsa-miR-6836-5p, hsa-miR-1277-5p, hsa-miR-324-3p, hsa-miR-1199-5p, hsa-miR-570-3p, hsa-miR-129-1-3p, hsa-miR-4728-5p, hsa-miR-3136-5p, hsa-miR-6503-5p, hsa-miR-6886-3p, hsa-miR-664a-3p, hsa-miR-5691, hsa-miR-6883-5p, hsa-miR-4669, hsa-miR-658, hsa-miR-548as-3p, hsa-miR-199b-3p, hsa-miR-1285-3p, hsa-miR-938, hsa-miR-423-5p, hsa-miR-4753-5p, hsa-miR-3144-5p, hsa-miR-4693-5p,
hsa-miR-4646-5p, hsa-miR-301a-5p, hsa-miR-764, hsa-miR-5189-3p, hsa-miR-612, hsa-miR-370-5p, hsa-miR-8088, hsa-miR-4659b-5p, hsa-miR-500b-3p, hsa-miR-4634, hsa-miR-4687-3p, hsa-miR-4688, hsa-miR-517-5p, hsa-miR-3622a-3p, hsa-miR-8071, hsa-miR-4312, hsa-miR-122b-3p, hsa-miR-3688-5p, hsa-miR-144-3p, hsa-miR-4448, hsa-miR-206, hsa-miR-3978, hsa-miR-412-3p, hsa-miR-548x-3p, hsa-miR-181a-5p,
hsa-miR-589-3p, hsa-miR-3609, hsa-miR-6791-3p, hsa-miR-194-3p, hsa-miR-7847-3p, hsa-miR-23a-3p, hsa-miR-6779-5p, hsa-miR-125b-2-3p, hsa-miR-3152-3p, hsa-miR-154-5p, hsa-miR-524-3p, hsa-miR-4260, hsa-miR-411-3p, hsa-miR-548ar-3p, hsa-miR-324-5p, hsa-miR-6715b-3p, hsa-miR-99b-5p, hsa-miR-30b-5p, hsa-miR-1244, hsa-miR-5579-5p, hsa-miR-5088-3p, hsa-miR-6726-5p, hsa-miR-6834-3p, hsa-miR-4254, hsa-miR-6803-5p,
hsa-miR-3117-3p, hsa-miR-548bb-5p, hsa-miR-4646-3p, hsa-miR-1251-3p, hsa-miR-520b-3p, hsa-miR-2277-3p, hsa-miR-7515, hsa-miR-6799-5p, hsa-miR-4510, hsa-miR-4658, hsa-miR-148b-3p, hsa-miR-522-3p, hsa-miR-3145-5p, hsa-miR-619-5p, hsa-miR-3145-3p, hsa-miR-8061, hsa-miR-23b-5p, hsa-miR-567, hsa-miR-627-3p, hsa-miR-4428, hsa-miR-199a-5p, hsa-miR-924, hsa-miR-6512-5p, hsa-miR-2114-5p, hsa-miR-4733-5p,
hsa-miR-1305, hsa-miR-4786-3p, hsa-miR-7112-3p, hsa-miR-548n, hsa-miR-3123, hsa-miR-516b-5p, hsa-miR-4275, hsa-miR-7974, hsa-miR-518a-3p, hsa-miR-548av-3p, hsa-miR-4433a-5p, hsa-miR-452-3p, hsa-miR-139-5p, hsa-miR-5189-5p, hsa-miR-126-5p, hsa-miR-187-3p, hsa-miR-6885-5p, hsa-miR-3614-3p, hsa-miR-6511b-3p, hsa-miR-6766-3p, hsa-miR-4779, hsa-miR-329-5p, hsa-miR-219a-1-3p, hsa-miR-4309, hsa-miR-578,
hsa-miR-146b-3p, hsa-miR-2861, hsa-miR-29a-5p, hsa-miR-6832-3p, hsa-miR-671-5p, hsa-miR-346, hsa-miR-8060, hsa-miR-8054, hsa-miR-4763-3p, hsa-miR-4474-3p, hsa-miR-4291, hsa-miR-5580-3p, hsa-miR-139-3p, hsa-miR-1268a, hsa-miR-548ae-3p, hsa-miR-6848-5p, hsa-miR-6882-5p, hsa-miR-6739-3p, hsa-miR-4693-3p, hsa-miR-3142, hsa-miR-4524a-5p, hsa-miR-4784, hsa-miR-4421, hsa-miR-4477a, hsa-miR-491-5p,
hsa-miR-4300, hsa-miR-519a-3p, hsa-miR-7856-5p, hsa-miR-141-5p, hsa-miR-6811-3p, hsa-miR-7844-5p, hsa-miR-3658, hsa-miR-449b-3p, hsa-miR-6823-5p, hsa-miR-1245a, hsa-miR-4446-3p, hsa-miR-1297, hsa-miR-29a-3p, hsa-miR-31-5p, hsa-miR-373-3p, hsa-miR-495-5p, hsa-miR-1260a, hsa-miR-3118, hsa-miR-8083, hsa-miR-6499-3p, hsa-miR-5589-3p, hsa-miR-2276-5p, hsa-miR-1268b, hsa-miR-548ao-5p, hsa-miR-4470,
hsa-miR-1193, hsa-miR-548e-3p, hsa-miR-5194, hsa-miR-4297, hsa-miR-184, hsa-miR-4666a-5p, hsa-miR-374b-3p, hsa-miR-6759-3p, hsa-miR-6126, hsa-miR-6853-5p, hsa-miR-5692c, hsa-miR-6133, hsa-miR-7843-3p, hsa-miR-4512, hsa-miR-6799-3p, hsa-miR-3666, hsa-miR-5582-3p, hsa-miR-573, hsa-miR-3662, hsa-miR-4720-3p, hsa-miR-4798-5p, hsa-miR-596, hsa-miR-6843-3p, hsa-miR-6889-5p, hsa-miR-6738-3p,
hsa-miR-3680-5p, hsa-miR-3157-5p, hsa-miR-182-3p, hsa-miR-6878-5p, hsa-miR-30b-3p, hsa-miR-301b-3p, hsa-miR-203b-5p, hsa-miR-509-5p, hsa-miR-711, hsa-miR-513b-3p, hsa-miR-6826-3p, hsa-miR-4287, hsa-miR-4741, hsa-miR-6757-3p, hsa-miR-544b, hsa-miR-663b, hsa-miR-4463, hsa-miR-196a-5p, hsa-miR-3910, hsa-miR-3934-3p, hsa-miR-4795-5p, hsa-miR-6809-3p, hsa-miR-433-3p, hsa-miR-4430, hsa-miR-4804-3p,
hsa-miR-145-3p, hsa-miR-196a-3p, hsa-miR-122-5p, hsa-miR-502-5p, hsa-miR-128-2-5p, hsa-miR-148a-3p, hsa-miR-4753-3p, hsa-miR-3617-5p, hsa-miR-520d-3p, hsa-miR-204-5p, hsa-miR-4732-3p, hsa-miR-891a-3p, hsa-miR-5584-5p, hsa-miR-200a-5p, hsa-miR-4766-3p, hsa-miR-3120-5p, hsa-miR-138-5p, hsa-miR-4647, hsa-miR-1178-5p, hsa-miR-3126-5p, hsa-miR-7157-5p, hsa-miR-4640-3p, hsa-miR-6763-5p, hsa-miR-194-5p, hsa-miR-6884-3p,
hsa-miR-215-5p, hsa-miR-624-3p, hsa-miR-4757-5p, hsa-miR-4649-5p, hsa-miR-1825, hsa-miR-6752-5p, hsa-miR-520f-3p, hsa-miR-4266, hsa-miR-3938, hsa-miR-105-5p, hsa-miR-4526, hsa-miR-3124-3p, hsa-miR-6127, hsa-miR-4325, hsa-miR-3681-3p, hsa-miR-767-3p, hsa-let-7a-2-3p, hsa-miR-570-5p, hsa-miR-5089-5p, hsa-miR-4716-5p, hsa-miR-224-5p, hsa-miR-539-5p, hsa-miR-628-5p, hsa-miR-1291, hsa-miR-769-3p,
hsa-miR-6764-3p, hsa-miR-101-3p, hsa-miR-423-3p, hsa-miR-4696, hsa-miR-548aq-5p, hsa-miR-542-5p, hsa-miR-1909-3p, hsa-miR-6764-5p, hsa-miR-4520-2-3p, hsa-miR-4446-5p, hsa-miR-6088, hsa-miR-548o-3p, hsa-miR-205-3p, hsa-miR-34c-5p, hsa-miR-375-3p, hsa-miR-216b-5p, hsa-miR-6832-5p, hsa-miR-5681a, hsa-miR-4530, hsa-miR-4531, hsa-miR-7109-3p, hsa-miR-1287-5p, hsa-miR-4649-3p, hsa-miR-1909-5p, hsa-miR-486-5p,
hsa-miR-499a-3p, hsa-miR-484, hsa-miR-8062, hsa-miR-2467-3p, hsa-miR-362-5p, hsa-miR-6783-3p, hsa-miR-4491, hsa-miR-5703, hsa-miR-30c-1-3p, hsa-miR-518f-3p, hsa-miR-1266-3p, hsa-miR-4418, hsa-miR-3158-5p, hsa-miR-106a-5p, hsa-miR-4772-5p, hsa-miR-4755-5p, hsa-miR-214-5p, hsa-miR-769-5p, hsa-miR-6741-3p, hsa-miR-26a-5p, hsa-miR-3942-3p, hsa-miR-216a-3p, hsa-miR-495-3p, hsa-miR-191-5p, hsa-miR-4772-3p,
hsa-miR-7160-5p, hsa-miR-761, hsa-miR-6079, hsa-miR-6731-3p, hsa-miR-197-3p, hsa-miR-3150b-3p, hsa-miR-6887-5p, hsa-miR-4464, hsa-miR-892c-5p, hsa-miR-3650, hsa-miR-1197, hsa-miR-222-3p, hsa-miR-7151-3p, hsa-miR-548ac, hsa-miR-216b-3p, hsa-miR-6860, hsa-miR-5588-3p, hsa-miR-151a-5p, hsa-miR-4284, hsa-miR-320e, hsa-miR-128-1-5p, hsa-miR-501-3p, hsa-miR-6795-3p, hsa-miR-1289, hsa-miR-4787-3p,
hsa-miR-378a-3p, hsa-miR-379-3p, hsa-miR-636, hsa-miR-6829-5p, hsa-miR-431-5p, hsa-miR-378h, hsa-miR-7107-5p, hsa-miR-223-5p, hsa-miR-196b-3p, hsa-miR-4684-5p, hsa-miR-6745, hsa-miR-5692a, hsa-miR-6769b-5p, hsa-miR-497-5p, hsa-miR-580-3p, hsa-miR-4713-5p, hsa-miR-6879-3p, hsa-miR-4632-3p, hsa-miR-617, hsa-miR-646, hsa-miR-3684, hsa-miR-1234-3p, hsa-miR-1468-3p, hsa-miR-4659b-3p, hsa-miR-6132,
hsa-miR-580-5p, hsa-let-7c-3p, hsa-miR-6759-5p, hsa-miR-377-3p, hsa-miR-4768-3p, hsa-miR-17-3p, hsa-miR-138-2-3p, hsa-miR-4434, hsa-miR-4280, hsa-miR-3939, hsa-miR-5572, hsa-miR-4729, hsa-miR-641, hsa-miR-569, hsa-miR-3185, hsa-miR-374b-5p, hsa-miR-6798-5p, hsa-miR-4540, hsa-miR-4675, hsa-miR-6859-5p, hsa-miR-520f-5p, hsa-miR-548b-5p, hsa-miR-1303, hsa-miR-4638-3p, hsa-miR-526b-5p,
hsa-miR-4295, hsa-miR-10b-5p, hsa-miR-378b, hsa-miR-6890-3p, hsa-miR-144-5p, hsa-miR-6889-3p, hsa-miR-4777-5p, hsa-miR-3138, hsa-miR-6821-3p, hsa-miR-221-3p, hsa-miR-374a-5p, hsa-miR-6165, hsa-miR-653-5p, hsa-miR-96-3p, hsa-miR-455-3p, hsa-miR-4735-3p, hsa-miR-4328, hsa-miR-7851-3p, hsa-miR-3677-5p, hsa-miR-744-3p, hsa-miR-100-3p, hsa-miR-6768-5p, hsa-miR-181c-3p, hsa-miR-548ax, hsa-miR-4487,
hsa-miR-4726-5p, hsa-miR-4764-3p, hsa-miR-34a-3p, hsa-miR-5702, hsa-miR-6780b-5p, hsa-miR-4453, hsa-miR-1912-3p, hsa-miR-4739, hsa-miR-5699-3p, hsa-miR-6782-3p, hsa-miR-3159, hsa-miR-891a-5p, hsa-miR-342-3p, hsa-miR-499a-5p, hsa-miR-376a-2-5p, hsa-miR-18a-3p, hsa-miR-6721-5p, hsa-miR-34c-3p, hsa-miR-592, hsa-miR-6887-3p, hsa-miR-302a-5p, hsa-miR-150-5p, hsa-miR-4707-3p, hsa-miR-335-3p, hsa-miR-5583-3p,
hsa-miR-3692-3p, hsa-miR-519e-3p, hsa-miR-3160-5p, hsa-miR-4698, hsa-miR-3188, hsa-miR-6807-3p, hsa-miR-877-3p, hsa-miR-6786-3p, hsa-miR-922, hsa-miR-135b-5p, hsa-miR-133a-3p, hsa-miR-3942-5p, hsa-miR-4639-5p, hsa-miR-339-3p, hsa-miR-6852-5p, hsa-miR-3156-5p, hsa-miR-3690, hsa-miR-548aa, hsa-miR-6848-3p, hsa-miR-554, hsa-miR-3064-3p, hsa-miR-5582-5p, hsa-miR-6755-5p, hsa-miR-6774-5p, hsa-miR-522-5p,
hsa-miR-1227-3p, hsa-miR-302b-5p, hsa-miR-6086, hsa-miR-4518, hsa-miR-654-3p, hsa-miR-372-5p, hsa-miR-4780, hsa-miR-5689, hsa-miR-450b-5p, hsa-miR-30e-3p, hsa-miR-183-5p, hsa-miR-1233-5p, hsa-miR-4484, hsa-miR-4733-3p, hsa-miR-486-3p, hsa-miR-6816-3p, hsa-miR-340-5p, hsa-miR-125b-1-3p, hsa-miR-6813-5p, hsa-miR-6840-3p, hsa-miR-200b-3p, hsa-miR-4760-5p, hsa-miR-27b-5p, hsa-miR-7154-3p, hsa-miR-4667-3p,
hsa-miR-6787-5p, hsa-miR-6881-5p, hsa-miR-3176, hsa-miR-4762-5p, hsa-miR-548ap-3p, hsa-miR-6514-3p, hsa-miR-5581-3p, hsa-miR-4303, hsa-miR-765, hsa-miR-676-5p, hsa-miR-376c-3p, hsa-miR-4427, hsa-miR-6514-5p, hsa-miR-95-5p, hsa-miR-147a, hsa-miR-6780b-3p, hsa-miR-1255a, hsa-miR-561-3p, hsa-miR-28-5p, hsa-miR-4762-3p, hsa-miR-6500-3p, hsa-miR-4467, hsa-miR-5586-3p, hsa-miR-4683, hsa-miR-3191-5p,
hsa-miR-2054, hsa-miR-4445-3p, hsa-miR-140-5p, hsa-miR-3618, hsa-miR-33b-3p, hsa-miR-664b-5p, hsa-miR-4767, hsa-miR-4662b, hsa-miR-3689d, hsa-miR-99b-3p, hsa-miR-3912-3p, hsa-miR-8068, hsa-miR-5011-3p, hsa-miR-138-1-3p, hsa-miR-4253, hsa-miR-382-3p, hsa-miR-6815-5p, hsa-miR-642b-3p, hsa-miR-6793-5p, hsa-miR-1180-5p, hsa-miR-5000-3p, hsa-miR-6828-5p, hsa-miR-383-3p, hsa-miR-614, hsa-miR-297,
hsa-miR-6827-3p, hsa-miR-345-5p, hsa-miR-6871-5p, hsa-miR-93-5p, hsa-miR-329-3p, hsa-miR-564, hsa-miR-299-5p, hsa-miR-548f-3p, hsa-miR-548au-5p, hsa-miR-6809-5p, hsa-miR-4501, hsa-miR-548c-5p, hsa-miR-1304-3p, hsa-miR-6877-5p, hsa-miR-519c-3p, hsa-miR-1251-5p, hsa-miR-4444, hsa-miR-5699-5p, hsa-miR-4724-3p, hsa-miR-4759, hsa-miR-5007-3p, hsa-miR-1206, hsa-miR-7855-5p, hsa-miR-548ae-5p, hsa-miR-548l,
hsa-miR-3674, hsa-miR-3121-3p, hsa-miR-4722-3p, hsa-miR-520e-3p, hsa-miR-4680-5p, hsa-miR-4320, hsa-miR-4255, hsa-miR-365a-3p, hsa-miR-30a-5p, hsa-miR-6505-5p, hsa-miR-526a-5p, hsa-miR-5092, hsa-let-7f-1-3p, hsa-miR-4676-3p, hsa-miR-6894-5p, hsa-miR-524-5p, hsa-miR-1290, hsa-miR-378c, hsa-miR-4270, hsa-miR-1295b-5p, hsa-miR-6812-3p, hsa-miR-642a-3p, hsa-miR-7843-5p, hsa-miR-4721, hsa-miR-3974,
hsa-miR-548s, hsa-miR-3943, hsa-miR-2392, hsa-miR-4476, hsa-miR-4697-5p, hsa-miR-3158-3p, hsa-miR-6853-3p, hsa-miR-5011-5p, hsa-miR-664b-3p, hsa-miR-511-3p, hsa-miR-3909, hsa-miR-5197-5p, hsa-miR-4472, hsa-miR-6757-5p, hsa-miR-34b-5p, hsa-miR-6851-3p, hsa-miR-4719, hsa-miR-6508-3p, hsa-miR-6833-5p, hsa-miR-3116, hsa-miR-548w, hsa-miR-4650-5p, hsa-miR-4432, hsa-miR-1914-3p, hsa-miR-4681,
hsa-miR-6758-3p, hsa-miR-625-5p, hsa-miR-642a-5p, hsa-miR-4740-3p, hsa-miR-6845-3p, hsa-miR-432-5p, hsa-miR-1321, hsa-miR-1229-3p, hsa-miR-302b-3p, hsa-miR-6727-3p, hsa-miR-1286, hsa-miR-3074-3p, hsa-miR-96-5p, hsa-miR-136-5p, hsa-miR-6069, hsa-miR-4281, hsa-miR-4782-3p, hsa-miR-6506-5p, hsa-miR-374c-5p, hsa-miR-548ap-5p, hsa-miR-122-3p, hsa-miR-4742-5p, hsa-miR-4525, hsa-miR-6081, hsa-miR-181a-3p,
hsa-miR-6783-5p, hsa-miR-3127-3p, hsa-miR-6844, hsa-miR-30e-5p, hsa-miR-5591-5p, hsa-miR-1322, hsa-miR-629-5p, hsa-miR-4259, hsa-miR-4679, hsa-miR-6730-5p, hsa-miR-4436a, hsa-miR-4537, hsa-miR-1307-3p, hsa-miR-1207-3p, hsa-miR-4330, hsa-miR-130a-3p, hsa-miR-330-3p, hsa-miR-7107-3p, hsa-miR-3925-3p, hsa-miR-3922-3p, hsa-miR-7850-5p, hsa-miR-2116-3p, hsa-miR-3926, hsa-miR-7161-5p, hsa-miR-744-5p,
hsa-miR-373-5p, hsa-miR-597-5p, hsa-miR-1908-5p, hsa-miR-181c-5p, hsa-miR-149-5p, hsa-miR-4639-3p, hsa-miR-3187-3p, hsa-miR-937-5p, hsa-miR-6831-5p, hsa-miR-561-5p, hsa-miR-6840-5p, hsa-miR-5587-3p, hsa-miR-103b, hsa-miR-6851-5p, hsa-miR-3200-5p, hsa-miR-4310, hsa-miR-874-3p, hsa-miR-1224-5p, hsa-miR-483-5p, hsa-miR-3175, hsa-miR-6751-5p, hsa-miR-340-3p, hsa-miR-3074-5p, hsa-miR-1271-5p, hsa-miR-208a-3p,
hsa-miR-363-5p, hsa-miR-6128, hsa-miR-3619-5p, hsa-miR-371a-5p, hsa-miR-514b-5p, hsa-miR-130b-5p, hsa-miR-101-5p, hsa-miR-20b-5p, hsa-miR-3180-5p, hsa-miR-519b-5p, hsa-miR-3143, hsa-miR-629-3p, hsa-miR-586, hsa-miR-6807-5p, hsa-miR-6715b-5p, hsa-miR-3678-3p, hsa-miR-6768-3p, hsa-miR-132-5p, hsa-miR-4486, hsa-miR-217-5p, hsa-miR-142-3p, hsa-miR-3924, hsa-miR-4257, hsa-miR-5706, hsa-miR-28-3p,
hsa-miR-25-5p, hsa-miR-361-5p, hsa-miR-525-3p, hsa-miR-4690-5p, hsa-miR-542-3p, hsa-miR-8067, hsa-miR-425-3p, hsa-miR-370-3p, hsa-miR-188-3p, hsa-miR-5089-3p, hsa-miR-23b-3p, hsa-miR-3908, hsa-miR-1236-3p, hsa-miR-4765, hsa-miR-675-3p, hsa-miR-5590-3p, hsa-miR-449c-5p, hsa-miR-4495, hsa-miR-507, hsa-miR-4665-5p, hsa-miR-1261, hsa-miR-365b-5p, hsa-miR-451b, hsa-miR-6509-5p, hsa-miR-3667-5p,
hsa-miR-6720-3p, hsa-miR-6781-3p, hsa-miR-128-3p, hsa-miR-1245b-5p, hsa-miR-548ak, hsa-miR-6867-3p, hsa-miR-3202, hsa-miR-6891-5p, hsa-miR-7155-5p, hsa-miR-5003-3p, hsa-miR-1185-2-3p, hsa-miR-7158-3p, hsa-miR-3977, hsa-miR-4294, hsa-let-7a-3p, hsa-miR-330-5p, hsa-miR-525-5p, hsa-miR-146a-3p, hsa-miR-208b-5p, hsa-miR-548ah-3p, hsa-miR-3679-3p, hsa-miR-615-3p, hsa-miR-1248, hsa-miR-4712-3p, hsa-miR-548a-3p,
hsa-miR-873-3p, hsa-miR-5694, hsa-miR-505-5p, hsa-miR-4285, hsa-miR-4485-5p, hsa-miR-455-5p, hsa-miR-4651, hsa-miR-492, hsa-miR-338-5p, hsa-miR-3147, hsa-miR-143-5p, hsa-miR-2681-5p, hsa-miR-4439, hsa-miR-4685-5p, hsa-miR-4776-3p, hsa-miR-4695-5p, hsa-miR-3199, hsa-miR-6738-5p, hsa-miR-4790-5p, hsa-miR-4524a-3p, hsa-miR-621, hsa-miR-377-5p, hsa-miR-323a-3p, hsa-miR-4692, hsa-miR-320d,
hsa-miR-9-3p, hsa-miR-4723-5p, hsa-miR-620, hsa-miR-4797-5p, hsa-miR-6078, hsa-miR-6815-3p, hsa-miR-140-3p, hsa-miR-1245b-3p, hsa-miR-380-3p, hsa-miR-1324, hsa-miR-6895-3p, hsa-miR-6736-3p, hsa-miR-1304-5p, hsa-miR-943, hsa-miR-3686, hsa-miR-383-5p, hsa-miR-518a-5p, hsa-miR-4480, hsa-miR-623, hsa-miR-4708-3p, hsa-miR-4800-5p, hsa-miR-4502, hsa-miR-6866-5p, hsa-miR-550a-3-5p, hsa-miR-301a-3p,
hsa-miR-8057, hsa-miR-4293, hsa-miR-376a-3p, hsa-miR-501-5p, hsa-miR-203a-3p, hsa-miR-4659a-5p, hsa-miR-1273h-3p, hsa-miR-7849-3p, hsa-miR-1253, hsa-miR-4422, hsa-miR-448, hsa-miR-6846-5p, hsa-miR-4738-5p, hsa-miR-4655-5p, hsa-miR-562, hsa-miR-1225-3p, hsa-miR-3150a-3p, hsa-miR-6870-5p, hsa-miR-16-1-3p, hsa-miR-1269a, hsa-miR-3127-5p, hsa-miR-548ab, hsa-miR-6090, hsa-miR-6805-3p, hsa-miR-152-3p,
hsa-miR-548j-3p, hsa-miR-670-5p, hsa-miR-6516-3p, hsa-miR-181d-5p, hsa-miR-1237-3p, hsa-miR-5088-5p, hsa-miR-3131, hsa-miR-3155b, hsa-miR-6883-3p, hsa-miR-6124, hsa-miR-5586-5p, hsa-miR-4670-3p, hsa-miR-4496, hsa-miR-5010-3p, hsa-miR-6817-5p, hsa-miR-1284, hsa-miR-1247-3p, hsa-miR-4656, hsa-miR-27b-3p, hsa-miR-6778-5p, hsa-miR-4306, hsa-miR-505-3p, hsa-miR-5571-5p, hsa-miR-3689a-3p, hsa-miR-3174,
hsa-miR-5193, hsa-miR-645, hsa-miR-3161, hsa-miR-100-5p, hsa-miR-155-3p, hsa-miR-4735-5p, hsa-miR-5093, hsa-miR-488-5p, hsa-miR-4660, hsa-miR-3689b-3p, hsa-miR-1-3p, hsa-miR-4324, hsa-miR-585-5p, hsa-miR-670-3p, hsa-miR-3191-3p, hsa-miR-3065-5p, hsa-miR-6839-3p, hsa-miR-124-3p, hsa-miR-942-3p, hsa-miR-548u, hsa-miR-5001-3p, hsa-miR-1273h-5p, hsa-miR-92a-1-5p, hsa-miR-7108-5p, hsa-miR-6771-3p,
hsa-miR-1972, hsa-miR-7152-3p, hsa-miR-1539, hsa-miR-134-3p, hsa-miR-222-5p, hsa-miR-4258, hsa-miR-548az-3p, hsa-miR-4690-3p, hsa-miR-1292-5p, hsa-miR-6767-3p, hsa-miR-1281, hsa-miR-376a-5p, hsa-miR-6766-5p, hsa-miR-6817-3p, hsa-miR-186-3p, hsa-miR-4271, hsa-miR-20a-3p, hsa-miR-6835-3p, hsa-miR-1267, hsa-miR-32-3p, hsa-miR-4528, hsa-miR-490-5p, hsa-miR-1237-5p, hsa-miR-3120-3p, hsa-miR-6865-3p,
hsa-miR-3620-5p, hsa-miR-6515-5p, hsa-miR-2116-5p, hsa-miR-3691-3p, hsa-miR-8066, hsa-miR-3613-3p, hsa-miR-6507-5p, hsa-miR-509-3p, hsa-miR-3663-5p, hsa-miR-200a-3p, hsa-miR-499b-5p, hsa-miR-583, hsa-miR-485-5p, hsa-miR-1976, hsa-miR-135a-5p, hsa-miR-548h-5p, hsa-miR-142-5p, hsa-miR-3151-3p, hsa-miR-6512-3p, hsa-miR-6838-5p, hsa-miR-6790-3p, hsa-miR-3928-5p, hsa-miR-3685, hsa-miR-759, hsa-miR-539-3p,
hsa-miR-6789-3p, hsa-miR-512-5p, hsa-miR-4301, hsa-miR-4682, hsa-miR-889-3p, hsa-miR-622, hsa-miR-1252-3p, hsa-miR-494-3p, hsa-miR-3155a, hsa-miR-6818-5p, hsa-miR-6847-5p, hsa-miR-6076, hsa-miR-4761-3p, hsa-miR-502-3p, hsa-miR-483-3p, hsa-miR-106a-3p, hsa-miR-6794-3p, hsa-miR-3616-5p, hsa-miR-6802-3p, hsa-miR-4465, hsa-miR-5003-5p, hsa-miR-4715-5p, hsa-miR-7111-5p, hsa-miR-4764-5p, hsa-let-7b-5p,
hsa-miR-4264, hsa-miR-212-3p, hsa-miR-6758-5p, hsa-miR-218-5p, hsa-miR-4466, hsa-miR-6748-5p, hsa-miR-1178-3p, hsa-miR-518b, hsa-miR-6857-3p, hsa-miR-1181, hsa-miR-6082, hsa-miR-7155-3p, hsa-miR-520g-3p, hsa-miR-490-3p, hsa-miR-4436b-3p, hsa-miR-6071, hsa-miR-5047, hsa-miR-185-3p, hsa-miR-1224-3p, hsa-miR-302d-3p, hsa-miR-3156-3p, hsa-miR-766-3p, hsa-miR-5001-5p, hsa-miR-320c, hsa-miR-4697-3p

microRNA set: transcription cis-regulatory region binding (GO:0000976)
